Organism: Homo sapiens
Source: ChEA3, GTEx co-expression library
Content: the 300 genes whose expression follows the factor's most closely across GTEx samples

Co-expressed genes (300):
L3MBTL1 ZNF248 CROCCP3 POGZ PHC1 MATCAP1 ZNF493 SYNE1 ZNF540 GPRASP1 ZNF135 ZNF528 LUC7L3 HECTD4 CAPRIN2 RIC3 ZNF781 ZNF177 RBM4B RTL5 NISCH ZNF334 EML5 DTX3 ZNF607
TSC1 LAS1L SLC25A27 MORN1 C2CD5 ZBED8 PPIP5K1 KPNA5 ZNF157 MAPKBP1 PRRT2 TSC2 ZNF638 LINC02210 DOP1A KLHL3 MELTF-AS1 ZNF767P ZNF418 PCDHA2 ZNF780B ICA1L PCLO GOLGA8A ZNF382
CELSR3 PNISR UNC80 ZNF471 CRAMP1 MAPK8IP3 LINC01772 ZNF549 NINL EPM2AIP1 SNRNP70 DMTF1 ZNF875 MKRN7P NDUFA6-DT UPF3A LINC00665 MAP3K12 PPP1R3E CATSPER2 MTCL2 IGDCC3 STXBP5L MADD MICAL3
ARVCF FAM153CP SPTAN1 ANKS3 TRMT9B XKR7 ASIC3 NBEA ZNF709 SYT14 NEURL4 IFT172 GNB5 LRRC74BNL PKD1 FAM153B WSCD2 POLR1HASP MYT1 GRIPAP1 STRC CARMIL3 TMEM120B ZSCAN18 CPLANE1
ZNF133 TSPYL2 ZNF732 UBN2 AHI1 UNC79 RBFOX2 PABPN1 ZNF606 ADAM22 TUBGCP6 ZNF529 ATN1 ZNF483 CCDC175 VSX1 KCTD2 SH2B1 SALL2 SRRM3 OSGEP ATP8A2 ARHGAP33 KMT2A ZNF439
TMC2 GRM6 VPS53 CFAP298 KLC2 BRICD5 BBS1 SAFB2 SRGAP3 LENG8 PCNX2 C20orf203 INTS11 ENO2 RTEL1 RALGPS1 MC1R CABIN1 CERS5 CLVS2 ZNF83 SLC35F4 LRP2BP SCNN1D LINC02102
GNB3 ZFP28 PRRC2B ACAP3 GRIK2 BPTF SMARCC2 CIC ZNF461 SEC31B SYT4 ZRANB2 SFI1 CACNA1B SPTBN4 TTC3 CAMK4 CELF6 ERCC3 GRIN2C EME2 SHF TMEM145 ANKRD6 ZIC5
FBXO44 RGS11 BLTP1 DDX17 ZNF596 ZIC3 LINC01567 FGF17 KCND2 RABL2B TMEM25 TRIM67 PCDHA8 MTCL1 ZNF594 GARNL3 TIAM1 KCNC1 DENND6B ZSCAN26 THOC1 SCN2A PAX6 GRID2 KIAA0087
TRIM52 CNPY1 SRRM4 AMER3 C20orf204 CIRBP TMEM63C SLC24A5 ZFP30 LRRC37A3 TRANK1 RBFADN KCNK9 GRM1 STXBP1 SMCR5 FZR1 ZFYVE28 TMEM8B PPFIA4 RABL2A VPS45 NRXN3 BARHL2 TP53BP1
UBAP1L CEP295 DISP2 CDH18 DGKE ZNF605 CACNA1A CALN1 ZNF37BP PHEX-AS1 ZNF91 ALS2 SYT2 ETV1 RNF139-DT ZIC4 TRIM9 HDAC6 GPR137C CADM1 FSTL5 ANKS6 PURG MEGF11 AKAIN1
SLC8A2 ARHGEF33 PLXNA3 GABRA6 CPSF6 DAB2IP TNRC6A FRMPD3 HPS4 RING1 NDRG3 ACD EN2 ABCG4 TRIM17 PSD3 TMEM178A PAK5 ANKRD13B NRXN2 ZIC2 KSR2 CEP126 ZNF585B WDR17
AJM1 NMNAT2 ZNF551 MIR9-3HG MMP24 RNF112 SOX12 CCDC66 AP3B2 CBLN1 MIR124-1HG TRPM3 SLC2A11 SEPTIN7P2 ZNF521 GPR173 MCF2L NPTX1 SRSF5 CLK4 IFT46 CRTC1 TFAP2E NICN1 KHDC1

Transcription factor: ZNF793 (zinc finger protein 793)
